Gene list: Advanced Cirrhosis
Species: Homo sapiens
Database: Harmonizome dataset DisGeNET Gene-Disease Associations
Link: https://www.disgenet.org/browser/0/1/0/C1263666
Set type: disease
Association: gene-disease associations curated from genetic association studies
Measurement: genetic association by data aggregation from genome-wide association and other genetic association studies

Genes (12):
- DDI2 (DDI proteasomal shuttling factor 2)
- NAAA (N-acylethanolamine acid amidase)
- GLO1 (glyoxalase I)
- CD14 (CD14 molecule)
- IL17A (interleukin 17A)
- ABCB4 (ATP binding cassette subfamily B member 4)
- CDKN2A (cyclin dependent kinase inhibitor 2A)
- TNF (tumor necrosis factor)
- IGF1 (insulin like growth factor 1)
- IL2 (interleukin 2)
- EPCAM (epithelial cell adhesion molecule)
- CCL4 (C-C motif chemokine ligand 4)
